Organism: Canis lupus familiaris
Source: Gene Ontology annotations
Aspect: biological process
Evidence codes: IBA biological aspect of ancestor; IEA electronic annotation

Genes annotated directly: involved in, IEA (5):
- A0A8I3PR71
- PML (PML nuclear body scaffold)
- SP1 (Sp1 transcription factor)
- TRAF7 (TNF receptor associated factor 7)
- WNT5A (Wnt family member 5A)

Genes annotated directly: involved in, IBA; IEA (5):
- A0A8I3PZL8
- CRADD (CASP2 and RIPK1 domain containing adaptor with death domain)
- ING5 (inhibitor of growth family member 5)
- RPS3 (ribosomal protein S3)
- TPD52L1 (TPD52 like 1)

Further genes annotated to more specific terms (49):
TLR4 NCK1 LTBR GSDME NHERF1 PPP2R1B AGT INHBA RNF183 MSX1 NKX3-1 LCK BCAP31 TNFSF14 PMAIP1 CLU ATF3 FASLG RIPK1 SFRP1 CAV1 AGTR2 MCL1 FADD CD40LG
BCL10 G0S2 NUPR1 TP53BP1 A0A8I3QT53 BCLAF1 BBC3 PYCARD TRAF2 TNFSF10 PLEKHF1 TP53 THBS1 NCK2 TNF NACC2 LTA BID TNFRSF12A DDIT3 BCL2L14 DEDD2 CYLD FBXW7

GO term: positive regulation of apoptotic signaling pathway
Any process that activates or increases the frequency, rate or extent of apoptotic signaling pathway.
Identifier: GO:2001235
Synonyms: positive regulation of apoptotic signalling pathway
Parent terms: is a positive regulation of signal transduction; is a positive regulation of apoptotic process; is a regulation of apoptotic signaling pathway
Regulates: positively regulates apoptotic signaling pathway
Child terms with annotated genes: positive regulation of extrinsic apoptotic signaling pathway (29); positive regulation of intrinsic apoptotic signaling pathway (25)
